Osteoarthritis, Knee
Homo sapiens, Enrichr library PhenGenI Association 2021

Set type: genes mapped to variants associated with a trait
Resource: https://www.ncbi.nlm.nih.gov/gap/phegeni

Genes (14):
FRMD4A, SUMF1, ZBED5-AS1, LSP1P3, CRBN, HMGN1P22, BTNL2, PLA2G4A, PURPL, PARD3B, LOC101929163, PTGS2, NOD1, DYNC1I1
